Organism: Homo sapiens
Source: Enrichr library COVID-19 Related Gene Sets 2021
Set type: gene sets from coronavirus studies: infection signatures, host interactors and screen hits
Resource: https://maayanlab.cloud/covid19/

Genes (180):
GTF3C5, SP140, ISOC2, APOBEC3F, CERS3, CCT6A, GRP, PRMT1, POTEJ, RPL23A, AGAP9, CYP4B1, MYOM2, AEBP1, RAD51AP1, CEP78, C1GALT1, FN3K, ASPDH, TTC4, CFAP210, ELMO2, ASRGL1, VPS4A, METTL14,
ZSCAN29, PGLYRP2, SLX4, SNRPC, BRIX1, ESR1, TPH2, PRODH2, WDR74, PRLHR, IFT20, SLC25A16, CYP4V2, DNAJC3, ZP2, PYCR2, CHST3, CHRNB1, LCMT1, ZNF771, NTSR1, GINS4, RAB3GAP1, STRADA, YY2,
ZNF638, PSMD4, SCGB1D1, HSPBAP1, PTPN4, MCEE, SLC25A18, SKAP2, THEMIS, BPHL, GRIA1, HIPK4, ZMYM1, CAPN9, PANK3, S100A4, DNAH2, ZFP69, VPS16, GANC, RPL14, RNF115, RNPC3, PSMD8, VCY1B,
FAM204A, MAD2L1BP, SIRT3, CASZ1, ACOX1, POP5, TRHDE, RAB8A, OR2V2, KCNC4, PLA2G10, BARX2, MYL12A, HSD17B3, BRD3, ALDOC, USB1, PF4, TMEM223, FATE1, PCDHA9, SHF, RPF1, ADAMTSL2, TPH1,
KRT77, CPEB4, SH3TC2, LURAP1L, SMC6, TNPO1, CLCC1, KRTAP23-1, MKS1, SDC2, POLL, HOXD8, SPRED1, WDR82, ACOX2, UST, SKA3, COQ7, KCTD17, NSRP1, NUDT4, ZSCAN25, MKX, CNNM3, HK1,
MYSM1, MTRNR2L8, RHBDF1, RBM5, WFDC12, PPP6C, GOLGA8O, ETV1, PRUNE2, SAG, SLC25A40, RAB3B, POU3F4, ST20-MTHFS, AVIL, CEBPZ, SLC17A6, SP100, PAM, SMAD4, YTHDF1, SPSB2, HAND1, RBM26, ATG13,
SENP8, REM1, ELK3, HGFAC, BTNL8, CLK2, BARD1, KPNA2, SF3A3, IL13RA2, MT3, CRYBB3, PLIN3, EIF3I, USP4, CMTM1, CLDN15, MMP19, METTL25, ZDHHC15, POM121, GADL1, FBXW12, CCSER2, STRBP,
B4GALT2, EIF3B, NUDT8, SPA17, TRAPPC6A

Gene set: 192 negative hits from CRISPR screen of Heaton et al. in A549-ACE2 cells
